Organism: Homo sapiens
Source: ChEA3 tissue library, colon
Content: genes co-expressed with the factor in samples of this tissue

Co-expressed genes (300):
MARS2, CCT6A2P, FBXO5, ZBTB6, RHOQP1, EEF1AKMT2, ZNF35, QTRT2, FASTKD3, ZNF281, HASPIN, AADAT, ZNF8-ERVK3-1, AUNIP, ZNF416, PLK4, RP11-473O4.1, POLR1B, KTI12, ZNF17, UBE2FP3, ZNF324, RBAK, TPRKBP2, DDX47,
ZSCAN25, WDR5B, ZNF776, RPL7P49, RP11-144H23.2, ZNF16, RRP15, FBXW4P1, MIS18A, NDUFAF5, FIGNL1, ZNF695, RPL29P14, PSMD10P1, DUTP2, NOM1, MYC, RP11-231P20.5, TCEA1P4, FBXO45, ZNF830, MSANTD4, TWNK, YOD1, PRPS1P2,
SUPT4H1P1, GTF3C4, TRMT10C, RP11-224O19.4, WEE1, PIGW, NUP93, HAUS6, POLA1, UTP15, DPRXP1, TLCD4-RWDD3, PARPBP, ZNF616, DDX18, MAGEA2B, RP11-397P13.7, MRM2, EID3, RP11-573D15.1, RP11-253M7.3, NMD3, MCTS2, MTF2, FAM185A,
SENP1, FOCAD, MBLAC2, AC087350.1, TBCAP3, RP11-602M11.4, TICRR, CTC-571O20.1, KIF15, CNOT7, ZBTB39, MTND5P15, SEH1L, RP11-416A17.1, GRPEL1, C4orf46, RP11-627K11.3, RP11-178C3.6, PHF5A, TIPIN, BBS10, AC037482.2, ZNF3, HMGB1P7, NUP107,
SMIM13, RP11-536L3.4, RP11-631M21.7, WDR43, ZBTB24, ABHD17AP3, HNRNPA3P9, THG1L, DDX28, CAND1, COX15, AC091180.1, ORC1, EXOSC2, MRPL50, AC018867.1, RP11-365D23.2, ZIC5, ADNP2, CTA-276O3.4, RPS20P31, NAA25, NUP88, EXOSC9, CHML,
ZNF669, RIOK2, NIFKP9, BYSL, NOL6, SLF1, RP13-672B3.5, DEPDC1B, ESCO2, RP11-397G5.2, TYW2, RP13-1056D16.2, MOCS3, NAA35, CHEK1, SASS6, SAPCD2P3, RLIG1, COX6B1P5, CKAP2L, SRRM5, MFSD1P1, GNPDA2, ZNF107, NARS2,
AF224669.3, RMP64, RP11-1072C15.1, RP11-161H23.10, GUF1, THAP12, RNF225, BLM, SMG8, KIF18A, MTBP, MCM8, PAFAH1B2, ZNF584, CENPL, RP11-474D14.2, CBLL1, UBA6, MYNN, ERCC6L, GSTCD, AC004381.6, PCGF6, G2E3, TRAPPC2B,
RP11-115C21.4, SNRNP48, DDX55, GRPEL2, WDR36, DCAF13, MIPEPP1, TRIM37, CTD-2083E4.5, ATG12P2, ZWILCH, WDR3, FANCI, RNF8, AKR7A2P1, MATR3, KNL1, ANAPC1, NKAPD1, AASDHPPT, DDX10, MRPL30, KICS2, INTS7, HBS1L,
RRM1, RP11-667M19.4, ALKBH8, FANCB, NXT2, NKRF, FAM133B, BAG4, RPUSD2, FOXD1, GCC1, WDR41, KIF20B, RP11-87N3.6, PRPF4, DIAPH3, MAD2L1, RP4-756H11.4, ZNF639, LRRC40, ZNF749, RFC3, DEPDC1, PRIM1, CEP78,
RIF1, TRMT5, BAG5, AC002543.2, AC002400.1, RP3-522J7.5, ZNF367, CYB5D1, YY2, CENPH, ATP6V0E1P1, GTPBP10, SNRPFP4, KNOP1P2, CLP1, GMPS, RPE, NCBP1, RP11-475I24.7, RP11-479I16.2, FANCD2, RRS1, PUS7, UQCC4, RP11-503N18.5,
ARHGAP11A, PPAT, RP11-753G20.2, PAXIP1, FANCM, BUB3, ZNF146, CENPF, ZNF484, TTI1, GTF2H3, RP11-58A11.2, GFM2, CIP2A, EIF5AP3, CEP97, HEATR1, ZNF14, RP11-5P18.1, WDR76, KIF20A, AHCTF1, AQR, CYCSP10, RP11-90P5.1,
NCAPG, GART, RP5-967N21.7, GIN1, CBX8, TTC27, MSH2, TTF1, DTL, VRK1, TTK, DCLRE1B, ZKSCAN4, UTP3, PALB2, PBK, TAF2, AL365181.1, DBF4, GINS2, NLN, RP11-635N19.2, NUP43, MRPS30, PTCD2

Transcription factor: ZNF180 (zinc finger protein 180)
